PD227763
Homo sapiens, Probes & Drugs

Targets (12):
- ALDH1A1 (aldehyde dehydrogenase 1 family member A1): biochemical pActivity 4.6
- FBXO3 (F-box protein 3): biochemical pActivity 6.4
- FFP: biochemical pActivity 4.15
- FTL (ferritin light chain): biochemical pActivity 4.6
- KMT2A (lysine methyltransferase 2A): biochemical pActivity 4.45
- MAPT (microtubule associated protein tau): biochemical pActivity 4.8
- MCL1 (MCL1 apoptosis regulator, BCL2 family member): biochemical pActivity 5.85
- MEN1 (menin 1): biochemical pActivity 4.45
- POLB (DNA polymerase beta): biochemical pActivity 4.25
- RAB9A (RAB9A, member RAS oncogene family): biochemical pActivity 5.4
- RORC (RAR related orphan receptor C): biochemical pActivity 4.85
- TGR: biochemical pActivity 5.05
